Organism: Homo sapiens
Source: ChEA3 tissue library, other lower GI
Content: genes co-expressed with the factor in samples of this tissue

Co-expressed genes (300):
SLC71A3P, LRRC37BP1, USP3, SEPTIN14P19, FBXL13, CR848007.2, ZNF550, GLUD1P3, VDAC1P8, RP11-504P24.3, BEND3P1, CASP8AP2, RCAN3, THUMPD3, AC004381.8, BMS1P1, ANKRD18DP, TAC4, GNRHR, SUGT1P3, AC007875.2, ZNF518A, CEP164P1, SUZ12P1, ZNF718,
ALG1L2, BP-21264C1.1, LASP1NB, EPB41L4A, OR2C3, AC009120.3, CC2D2B, AC002429.5, SCAMP1, BX004987.1, RP11-295P9.13, RP11-815J4.6, RP5-1173I20.1, SUGT1P1, CTD-2083E4.5, AC007326.1, MRPS31P5, RP11-726G1.1, LINC03124, RP11-266K4.1, XX-CR54.1, AC098826.5, LRRC8B, RP11-308D16.2, PARGP1,
RP11-496H1.1, ZNF267, CSNK1G1, FAM91A3P, DUSP19, CTC-459F4.6, POLR1HASP, AC092835.2, LRRC37A6P, GXYLT1P4, TAS2R12P, BMS1P2, ZNF19, PARG, RP4-777O23.3, MRPS31P4, ALG10, SLCO5A1, BP-2189O9.2, GPR61, SPAAR, PRPF18, RP11-495P10.10, RP11-43F13.1, NSUN6,
RP11-1305N21.3, RP11-206L10.8, RP11-611O2.3, RP11-553K23.2, PLGLB1, UPP2, SPINK7, LINC00431, FAM91A1, MAL2, ULK4P2, COCH, ADAM20P1, FAM90A2P, SLC30A5, PLGLB2, FAM231D, RP1-283E3.4, SMURF2, SUGT1, CTD-2313N18.7, ZNF761, RP11-848P1.9, CTD-2649C14.1, SNAPC1,
SMURF2P1, CLDN34, ZC3H12B, RP11-643G16.4, BMS1P4, RP11-497H16.7, RPL23AP17, ANKRD18CP, RP11-848G14.2, CD99P1, RP11-15B24.5, HAPSTR1, ZP3RP, RP11-381O7.3, GAN, ENPP7P8, SMG1P6, RP11-6B6.3, RPL23AP81, RRN3P2, OVOS2P, AP4B1, RP11-481A20.10, RPSAP41, CTD-2116N17.1,
MYOT, BCLAF3, PRIM2, RNY4P13, RP11-27I1.4, AGAP5, DEFB109A, RP11-702H23.2, WEE2, FAR2P4, CCDC150P1, AC068279.3, PPP1R2, SNX18P3, GPR65, GUSBP1, AKTIP, GLUD1P2, ZNF701, UHRF2P1, NT5C1B, ZNF23, METTL21EP, NR2E3, FAM184B,
IFT70B, AC016582.2, RPL30P2, ZNF101P2, ZNF705EP, TPTE2, HLA-L, ADCY10P1, KRTAP5-11, HEATR4, AC007283.4, RP11-1023L17.1, SMAD1, NKAPP1, SLC44A3-AS1, NDUFV2P1, RP11-55J15.2, RP11-128B16.5, EXO5, AC144568.4, RP11-844P9.2, RP11-369J21.13, RP11-119D9.4, YTHDF3, ZFP90,
TPTE2P6, LDHAL6B, SMIM35, BCORP1, TPTE2P2, KRT17P4, DEFB109D, UBE2L4, TIMM23B, RP11-303G3.6, RP11-50E11.2, RP11-348H3.4, MYO1H, RP11-453E17.3, IL21R, OOSP1, MKRN3, SMIM31, BEAN1, RP11-146B14.1, KIZ, GS1-114I9.3, RAB40AL, CCDC196, CTC-527H23.1,
RP11-262H14.11, RP11-550I24.3, ESRRAP2, LINC00674, RP11-701H24.9, RP11-574E24.3, AC010547.9, TMEM209, TEX21P, FDPSP7, RFPL3S, CTD-2285G11.1, DCP1A, TSLP, RP11-343C2.7, AP1B1P1, UBE2Q2P6, DONSON, MRPL35P3, RP11-1396O13.1, TTC6, ZNF57, ROCK1P1, RP11-403I13.4, ANKRD62P1,
PRSS51, CD96, RP11-83J16.3, NPM1P43, RP11-204M4.2, OR2A42, TMSB4XP6, KLRA1P, OR5BK1P, TPTEP1, GS1-124K5.8, CDRT15, CDH9, RP13-210D15.4, UOX, RP11-23J9.7, PTPRQ, TEX12, DEFB109B, RBBP4P2, SHQ1, CASP1P2, HCG27, PGBD4P3, FBXW10B,
OR2A1, PZP2P, C1QTNF9, RP5-901A4.4, RPL23AP87, PARP4P3, RP11-166N6.3, IMPA1P1, BMS1P3, CTD-2547E10.6, RP1-152L7.5, RP11-335G20.7, IDSP1, AP002884.2, MRPS6P2, ENPP7P4, KCNJ10, RP3-370M22.8, RPL23AP30, ANXA8L1, SNX18P26, RP11-345F18.1, KRT18P31, OR8B7P, MRPL35P2,
DET1, DDN, RP11-755J8.1, BP-2171C21.2, RP11-382B18.5, CCDC179, RP11-236F9.2, GLYATL1P1, METTL15, RP11-131M6.1, NLRP3P1, RP5-937E21.8, GOLGA8M, ANKRD20A17P, U82670.9, PDXDC2P, RP11-84A14.6, RP11-403I13.9, ZNF816, C3orf38, HMGN2P28, NBPF5P, ZNF512, OR52H2P, RP11-756A22.7

Transcription factor: ZNF345 (zinc finger protein 345)
